GO term: positive regulation of aortic smooth muscle cell differentiation
Species: Bos taurus
Database: Gene Ontology annotations
Description: Any process that activates or increases the frequency, rate or extent of aortic smooth muscle cell differentiation.
Identifier: GO:1904831
Synonyms: up regulation of aortic smooth muscle cell differentiation; up-regulation of aortic smooth muscle cell differentiation; upregulation of aortic smooth muscle cell differentiation
Parent terms: is a regulation of aortic smooth muscle cell differentiation; is a positive regulation of vascular associated smooth muscle cell differentiation
Regulates: positively regulates aortic smooth muscle cell differentiation
Aspect: biological process
Evidence codes: IEA electronic annotation

Genes annotated directly (1):
- EFEMP2 (EGF containing fibulin extracellular matrix protein 2): involved in, IEA
